Organism: Danio rerio
Source: Gene Ontology annotations
Aspect: biological process
Evidence codes: IBA biological aspect of ancestor; IEA electronic annotation; IMP mutant phenotype; ISS sequence or structural similarity

Genes annotated directly (24):
- aldh3a1 (aldehyde dehydrogenase 3 family, member A1): acts upstream of or within, IMP PMID:32980661
- wfs1b (Wolfram syndrome 1b (wolframin)): acts upstream of or within, IMP PMID:26963759
- glis3 (GLIS family zinc finger 3): acts upstream of or within, IMP PMID:26963759
- akr1a1b (aldo-keto reductase family 1, member A1b (aldehyde reductase)): involved in, IMP PMID:33251496; IEA
- gckr (glucokinase regulator): acts upstream of or within, IMP PMID:26963759
- igf1rb (insulin like growth factor 1b receptor): involved in, IBA
- fitm2 (fat storage inducing transmembrane protein 2): acts upstream of or within, IMP PMID:26963759
- rfx6 (regulatory factor X, 6): involved in, ISS; IBA
- ptpmt1 (protein tyrosine phosphatase mitochondrial 1): involved in, IMP PMID:25660020
- mcu (mitochondrial calcium uniporter): involved in, ISS
- notch2 (notch receptor 2): acts upstream of or within, IMP PMID:26963759
- zgc:56622 (zgc:56622): involved in, IEA
- elmo1 (engulfment and cell motility 1 (ced-12 homolog, C. elegans)): acts upstream of or within, IMP PMID:35874819
- hnf1ba (HNF1 homeobox Ba): acts upstream of or within, IMP PMID:26963759
- spx (spexin hormone): involved in, IMP PMID:29116147
- slc30a8 (solute carrier family 30 member 8): acts upstream of or within, IMP PMID:26963759
- gck (glucokinase (hexokinase 4)): acts upstream of or within, IMP PMID:26963759 | involved in, IEA
- tnksb (tankyrase, TRF1-interacting ankyrin-related ADP-ribose polymerase b): acts upstream of or within, IMP PMID:26169937
- yap1 (Yes1 associated transcriptional regulator): acts upstream of or within, IMP PMID:30348863
- hectd4 (HECT domain containing E3 ubiquitin protein ligase 4): involved in, IBA
- akr1a1a (aldo-keto reductase family 1, member A1a (aldehyde reductase)): acts upstream of or within, IMP PMID:34278746 | involved in, IEA
- park7 (parkinson protein 7): involved in, ISS
- ankrd55 (ankyrin repeat domain 55): acts upstream of or within, IMP PMID:26963759
- lepb (leptin b): acts upstream of or within, IMP PMID:33705349

Further genes annotated to more specific terms (9):
- ptprna (protein tyrosine phosphatase receptor type Na)
- ptprn2 (protein tyrosine phosphatase receptor type N2)
- gcga (glucagon a)
- hkdc1 (hexokinase domain containing 1)
- cyp7a1 (cytochrome P450 family 7 subfamily A member 1)
- ptprnb (protein tyrosine phosphatase receptor type Nb)
- abcc8 (ATP binding cassette subfamily C member 8)
- slc39a14 (solute carrier family 39 member 14)
- gcgb (glucagon b)

GO term: glucose homeostasis
Any process involved in the maintenance of an internal steady state of glucose within an organism or cell.
Identifier: GO:0042593
Parent terms: is a carbohydrate homeostasis
Child terms with annotated genes: intracellular glucose homeostasis (10)
